# 3-hydroxyflavone

Organism: Homo sapiens
Source: Harmonizome dataset CTD Gene-Chemical Interactions
Set type: chemical
Association: gene-chemical associations by manual literature curation
Measurement: association by literature curation

Genes (8):
- CYP2C9 (cytochrome P450 family 2 subfamily C member 9)
- NOS2 (nitric oxide synthase 2)
- PKM (pyruvate kinase M1/2)
- CYP1B1 (cytochrome P450 family 1 subfamily B member 1)
- CYP1A1 (cytochrome P450 family 1 subfamily A member 1)
- CYP3A4 (cytochrome P450 family 3 subfamily A member 4)
- HMOX1 (heme oxygenase 1)
- CYP1A2 (cytochrome P450 family 1 subfamily A member 2)

Link: http://ctdbase.org/detail.go?type=chem&acc=C041477
